Organism: Homo sapiens
Source: Orphanet rare diseases and associated genes

Associated genes (2):
- ASCC1 (activating signal cointegrator 1 complex subunit 1): disease-causing germline mutation(s), PMID:26924529 PMID:28218388
- TRIP4 (thyroid hormone receptor interactor 4): disease-causing germline mutation(s), PMID:26924529 PMID:28218388

Disease: Prenatal-onset spinal muscular atrophy with congenital bone fractures
A rare genetic motor neuron disease characterized by decreased or absent fetal movements, congenital proximal and distal joint contractures (consistent with arthrogryposis multiplex congenita), and multiple congenital fractures of the long bones. Further manifestations are neonatal respiratory distress, severe muscular hypotonia, areflexia, dysphagia, congenital heart defects, and dysmorphic facial features. Muscle biopsy shows increased fiber-size variation and grouping of larger type I fibers. The disease is usually fatal in infancy due to respiratory failure.
Identifier: ORPHA:486811
Parent terms: is a Arthrogryposis multiplex congenita; is a Genetic motor neuron disease
